Organism: Mus musculus
Source: Mouse Genome Informatics, Mammalian Phenotype annotations of single-gene genotypes

Genes whose perturbation gives this phenotype (1):
- Sp6 (trans-acting transcription factor 6): Sp6<tm1.1Ibmm>/Sp6<tm1.1Ibmm> PMID:18297738

Phenotype: disorganized inner root sheath cells
disorganization of the epithelial cells that resides in the inner root sheath of the hair follicle
Identifier: MP:0000387
Synonyms: disorganised inner root sheath cells
Parent terms: is a abnormal hair follicle inner root sheath morphology
